# regulation of filamentous growth of a population of unicellular organisms in response to starvation

Organism: Candida tropicalis MYA-3404
Source: Gene Ontology annotations
Aspect: biological process
Evidence codes: IEA electronic annotation

Any process that modulates the frequency, rate or extent of filamentous growth of a population of unicellular organisms in response to starvation.

Genes annotated directly (1):
- VMA7 (H(+)-transporting V1 sector ATPase subunit F): acts upstream of or within, IEA

Further genes annotated to more specific terms (25):
AFT2 ASH1 CEK1 CLA4 CPH1 CRZ1 CSH3 CST20 CTRG_00284 CYR1 GPA2 HAP5 HDA1 HST7 MKC1 NIK1 SCH9 SIT4 SKN7 SNF5 SPT6 SRR1 SSK1 TPK2 UME6

Identifier: GO:1900434
Parent terms: is a regulation of response to nutrient levels; is a regulation of response to stress; is a regulation of filamentous growth of a population of unicellular organisms
Regulates: regulates filamentous growth of a population of unicellular organisms in response to starvation
Child terms with annotated genes: positive regulation of filamentous growth of a population of unicellular organisms in response to starvation (25)
